microRNA set: GO0046974 histone methyltransferase activity h3 k9 specific
Species: Mus musculus
Database: miEAA, miRWalk GO mature

microRNAs (2):
- mmu-miR-125b-5p
- mmu-miR-136-5p
